Organism: Homo sapiens
Source: miEAA, GO Annotations indirect mature

microRNAs (144):
hsa-miR-373-5p, hsa-miR-4531, hsa-miR-96-3p, hsa-miR-8082, hsa-miR-1206, hsa-miR-30e-3p, hsa-miR-513c-5p, hsa-miR-7852-3p, hsa-miR-631, hsa-miR-6787-3p, hsa-miR-4657, hsa-miR-371b-5p, hsa-miR-4713-3p, hsa-miR-1265, hsa-miR-653-3p, hsa-miR-410-3p, hsa-miR-4646-3p, hsa-miR-4476, hsa-miR-4289, hsa-miR-3617-5p, hsa-miR-6509-5p, hsa-miR-339-5p, hsa-miR-3135b, hsa-miR-4764-5p, hsa-miR-4270,
hsa-miR-7847-3p, hsa-miR-613, hsa-miR-4752, hsa-miR-6833-5p, hsa-miR-6809-3p, hsa-miR-644a, hsa-miR-124-3p, hsa-miR-8083, hsa-miR-30d-3p, hsa-miR-6771-3p, hsa-miR-3187-3p, hsa-miR-5580-3p, hsa-miR-1287-5p, hsa-miR-6757-5p, hsa-miR-4516, hsa-miR-3916, hsa-miR-186-3p, hsa-miR-5000-3p, hsa-miR-7849-3p, hsa-miR-4266, hsa-miR-4768-5p, hsa-miR-641, hsa-miR-7156-3p, hsa-miR-6077, hsa-miR-195-3p,
hsa-miR-4441, hsa-miR-18a-3p, hsa-miR-6888-5p, hsa-miR-5685, hsa-miR-3674, hsa-miR-30a-3p, hsa-miR-372-5p, hsa-miR-4693-5p, hsa-miR-4534, hsa-miR-3159, hsa-miR-130b-5p, hsa-miR-3125, hsa-miR-6832-3p, hsa-miR-3688-5p, hsa-miR-331-5p, hsa-miR-6847-3p, hsa-miR-1252-5p, hsa-miR-4802-3p, hsa-miR-211-3p, hsa-miR-4434, hsa-miR-4491, hsa-miR-143-5p, hsa-miR-548as-3p, hsa-miR-3121-5p, hsa-miR-16-2-3p,
hsa-miR-3662, hsa-miR-5191, hsa-miR-3611, hsa-miR-450b-3p, hsa-miR-490-5p, hsa-miR-885-5p, hsa-miR-3977, hsa-miR-670-3p, hsa-miR-5703, hsa-miR-6754-5p, hsa-miR-3134, hsa-miR-335-3p, hsa-miR-616-5p, hsa-miR-3190-3p, hsa-miR-624-3p, hsa-miR-6809-5p, hsa-miR-4678, hsa-miR-3914, hsa-miR-206, hsa-miR-6818-3p, hsa-miR-7845-5p, hsa-miR-371a-5p, hsa-miR-335-5p, hsa-miR-340-5p, hsa-miR-190a-3p,
hsa-miR-4436a, hsa-miR-2681-3p, hsa-miR-638, hsa-miR-493-5p, hsa-miR-3622b-5p, hsa-miR-4735-5p, hsa-miR-4753-3p, hsa-miR-3163, hsa-miR-6859-5p, hsa-miR-1272, hsa-miR-6833-3p, hsa-miR-7154-5p, hsa-miR-3668, hsa-miR-4302, hsa-miR-4529-5p, hsa-miR-539-5p, hsa-miR-5681b, hsa-miR-1253, hsa-miR-4433b-5p, hsa-miR-3682-5p, hsa-miR-6516-3p, hsa-miR-875-3p, hsa-miR-135b-3p, hsa-miR-6861-5p, hsa-miR-514b-5p,
hsa-miR-1277-5p, hsa-miR-382-3p, hsa-miR-3944-5p, hsa-miR-8060, hsa-miR-1-3p, hsa-miR-506-5p, hsa-miR-4318, hsa-miR-769-3p, hsa-miR-4690-3p, hsa-miR-26b-5p, hsa-miR-6876-5p, hsa-miR-513b-5p, hsa-miR-5011-5p, hsa-miR-891a-3p, hsa-miR-892a, hsa-miR-491-3p, hsa-miR-302f, hsa-miR-7-5p, hsa-miR-4643

microRNA set: aryl sulfotransferase activity (GO:0004062)
